Organism: Homo sapiens
Source: ChEA3 tissue library, circulatory
Content: genes co-expressed with the factor in samples of this tissue

Co-expressed genes (300):
ZNF443 POLR2B DCLRE1A TCP1 NUP205 BTBD10 DHX9 ZW10 MCMBP PWP1 ZNF30 PPP4R1 PTK2 HEATR1 NOL11 LSG1 DHX15 EFL1 PLAA BMS1 HNRNPC TPM3 SAAL1 GLCE EIF4A1
ULBP3 MAP4K4 ARHGAP24 WDR75 PLS3 WASHC2A GEMIN5 CCT8 ALX1 PDCD11 NUP133 HARS2 PGM2 CDYL2 EXOC2 MRPL15 UBE3C RECQL SRSF1 LRPPRC ANAPC1 ZNF887P DNA2 XRCC5 THNSL1
NRCAM CLTC JADE3 CRK ULK4P2 CCT6A RANBP6 CDK17 IPO11 NUP153 TJP2 HSPA8 PPA1 COPB1 GFM1 CDCA7L INTS4 RP11-598P20.3 IGF2BP3 ABCE1 FIRRM FAR2 SETD3 AQR TUBB6
NLN PDSS1 PSMD1 PSMD2 FASTKD2 PPM1G MTOR RALA PITRM1 CTNNA1 NUP50 AGPAT5 FANCB GRAMD1C SMG8 CUZD1 POGK MSN PLK4 CUL2 C1orf74 MYOF ZNF112 TOPBP1 CPSF3
JOSD1 FOCAD SUSD1 CDC123 FIGNL1 CEP170 OBI1 STYK1 TAF2 TAF7L FLNB DERA DNAJC13 CD59 MAPK1 VCP RP11-381E24.1 PTPRK FAM107B IMPG1 ESYT1 CAPN2 MRPL1 CENPI LY75-CD302
FKBP4 GNPAT VRK2 CUL1 CAPRIN1 SNAP23 VEPH1 NRAS MIPEP HPDL ARHGEF28 YARS2 RPN1 PDIA6 NVL CEP55 DYNC1H1 HSPA14 CANX SHLD3 CCZ1 GTF3C3 ATG4A UTP25 NCOA4
JAK1 GPN1 PKIG HNRNPF TAF5L DOCK4 NUDCD1 GDI2 PIK3R4 MYO5A GNS SCCPDH NUP98 CAMSAP1 DDX23 PLPPR1 CDC42 ACTR3 USP7 HNRNPK PRPSAP2 PKIA ZDHHC13 SLC35F2 NUP88
ZSCAN9 ALKBH1 CIP2A URB2 JAM3 SMCO2 PGBD1 NIPA2 FBXO28 ENOPH1 LMNB2 AC092835.2 PALM2AKAP2 AC098826.5 NCAPG KDM1A CUL4A PNP KIAA1549L SNRK CASP3 ASS1P10 EIF2B2 ITGA2 PSMC2
DARS2 AL022067.1 RP11-177C12.1 ZNF816 ANAPC7 SMS ZNF732 ARHGAP19 RP11-320L11.2 TNFRSF10A SART3 LRR1 HSP90AB1 PTTG1IP SUPT16H CAPNS2 DUSP6 PCTP YTHDF2 CCT3 CERK ANXA2 DDIAS MYL12B XPO1
DNMBP STEAP1B ETFA HACD3 CHMP7 VPS33A ATG5 SMARCAD1 HSPD1 GLUD1 PRKACB POLR1B HMMR GTF2E1 THAP12 RP11-564D11.3 ETF1 ZBED4 ZNF627 PRKDC EIF2A CDCA2 UTP20 LMNB1 ARHGAP29
MCAM CDC25A CSE1L STIP1 L3MBTL3 DHX16 NAP1L4 UBR7 TGIF2-RAB5IF GIMAP6 EIF2B5 FBXO45 MLKL CHRFAM7A MAPKAP1 CHD8 METTL3 MTREX SACS UBQLN1 RNF133 PGF EXOC1 CCT7 HASPIN
ASCC3 ZWILCH IPPK BFAR ADSS2 ICMT VIRMA SYNJ2 PARP1 MECOM GOLM1 PPP2CA RAI14 RAN FEZ2 APAF1 INTS8 ZNF572 XPO5 ACSM4 ADSL FTSJ3 KDR PPP2R2A REP15

Transcription factor: ZNF823 (zinc finger protein 823)
